Relations of Homo sapiens SLCO2B1 in MSigDB transcription factor motif sets, through Pathway Commons

SLCO2B1 has its expression controlled by ELF2; PAX2; PAX4.